FGF12 (Homo sapiens): relations recorded in MSigDB transcription factor motif sets

FGF12 has its expression controlled by ATF3; BACH1; BPTF; CDC5L; CEBPA; CUX1; ESR1; ESRRA; FOXF2; FOXO1; FOXO3; FOXO4; HMX1; HNF4A; IRF1; JUN; KAT2B; LMO2; MAFG; MECOM; MEF2A; MEIS1; MYB; MYOD1; NFE2.
FGF12 has its expression controlled by NFE2L2; NR3C1; NRF1; OR5I1; POU1F1; POU2F1; REL; RELA; REPIN1; REST; SP1; SPI1; SREBF1; STAT4; STAT5A; TCF3; TEF; TFAP4; ZBTB14; ZHX2; ZIC2.